# high-affinity iron permease complex

Organism: Saccharomyces cerevisiae S288C
Source: Gene Ontology annotations
Aspect: cellular component
Evidence codes: IBA biological aspect of ancestor; IDA direct assay; IEA electronic annotation; IPI physical interaction

A protein complex composed of a multicopper ferroxidase that oxidizes Fe(II) to Fe(III), and a ferric iron permease that transports the produced Fe(III) into the cell. In high-affinity transport the transporter is able to bind the solute even if it is only present at very low concentrations.

Genes annotated directly (3):
- FET3 (ferroxidase FET3): part of, IDA PMID:16522632; IPI PMID:16522632; IBA
- FTH1 (Fth1p): part of, IEA; IBA
- FTR1 (high-affinity iron permease FTR1): part of, IDA PMID:16522632; IPI PMID:16522632; IEA; IBA

Identifier: GO:0033573
Synonyms: high affinity iron permease complex
Parent terms: is a plasma membrane protein complex; is a transmembrane transporter complex; is a ferroxidase complex
